GO term: cytosol (part 1 of 2)
Species: Rattus norvegicus
Database: Gene Ontology annotations
Description: The part of the cytoplasm that does not contain organelles but which does contain other particulate matter, such as protein complexes.
Identifier: GO:0005829
Parent terms: is a cellular anatomical structure; part of cytoplasm
Child terms with annotated genes: phosphopyruvate hydratase complex (4); chaperonin-containing T-complex (10); hemoglobin complex (14); 6-phosphofructokinase complex (3); ribonucleoside-diphosphate reductase complex (3); guanylate cyclase complex, soluble (3); IkappaB kinase complex (6); cytosolic ribosome (328); cytosolic proteasome complex (7); TSC1-TSC2 complex (3); apoptosome (4); 6-phosphofructo-2-kinase/fructose-2,6-biphosphatase complex (4); canonical inflammasome complex (29); ER membrane insertion complex (11); Las1 complex (1); ripoptosome (5); presynaptic cytosol (52); postsynaptic cytosol (52); mCRD-mediated mRNA stability complex (5); non-canonical inflammasome complex (1); sulfurtransferase complex (7); GLI-SUFU complex (3)
Aspect: cellular component
Evidence codes: IBA biological aspect of ancestor; IDA direct assay; IEA electronic annotation; IMP mutant phenotype; ISO sequence orthology; ISS sequence or structural similarity; NAS non-traceable author statement; TAS traceable author statement

Genes annotated directly (211):
- Prmt1: located in, IDA PMID:15837430; IEA
- Prkcg: located in, IDA PMID:11507002; IDA PMID:12471040; IEA
- Dpyd: is active in, IBA; ISO | located in, IDA PMID:9348115; ISS; IEA; ISO
- Map2k1: located in, TAS PMID:19565474; IEA; ISO
- Prkn: is active in, IBA | located in, IDA PMID:20457763; IEA; ISS; ISO
- Gtpbp1 (GTP binding protein 1): located in, IDA PMID:21515746
- Adk: is active in, ISS; IBA; ISO | located in, ISO
- Prkca: is active in, ISO | located in, IDA PMID:11864993; IEA; ISO
- Gucy1a2: located in, TAS; ISS; IEA; ISO
- Coro1b: located in, IDA (part of vascular associated smooth muscle cell) PMID:22619279; ISO
- Parp1: is active in, ISS; IEA; ISO | located in, IEA
- Dlg1: located in, IDA PMID:19587293
- Nsfl1c: is active in, IBA | located in, IDA PMID:9214505
- Nup98: located in, IDA PMID:7878057
- Vps26a: located in, IDA PMID:11102511
- Dpysl3: is active in, IBA | located in, IDA PMID:16181627
- Stmn3 (stathmin 3): located in, IDA PMID:16038898; IEA
- Maf1: located in, IDA PMID:20417281; IEA; ISO
- Aldh1l1: is active in, ISO | located in, IDA PMID:1848231; IEA; ISO
- Pah: located in, IDA PMID:15508431
- Nup214 (nucleoporin 214): located in, IDA PMID:7878057
- Yars1: is active in, ISS; ISO | located in, ISO
- Rac1: located in, IDA PMID:20696765; ISO
- Map2k2: located in, TAS PMID:19565474; ISO
- Dnm3: located in, NAS PMID:17100832
- Gne: is active in, IDA PMID:9305887; IDA PMID:9305888; ISO | located in, IEA; ISO
- Pde3a: is active in, IBA | located in, IEA; ISO | part of, IEA
- Stat3: located in, IDA PMID:23884942; TAS; IEA; ISO
- Baat: located in, IDA PMID:12951368; IEA; ISO
- Me1: located in, IDA PMID:2416344; ISO
- Slc22a5: located in, IDA (part of astrocyte) PMID:17995936
- Mapk9: located in, IDA PMID:18385140; ISO
- Scnn1a: located in, IDA PMID:18024548; ISO
- Golph3: is active in, IBA | located in, IDA PMID:16236792; ISO
- Nlrp6 (NLR family, pyrin domain containing 6): is active in, ISS; ISO
- Pitpnb: located in, IDA PMID:18636990; IEA
- Kyat1: located in, IDA PMID:7796908; IEA; ISO
- Dvl1: is active in, IBA; IEA; ISO | located in, IEA
- Prkaca: is active in, IBA; ISO | located in, TAS
- Cth: is active in, ISO | located in, TAS
- Bad: located in, IDA PMID:15036620; ISO
- Atp6v1g3: located in, IDA PMID:17360703; IEA; ISO
- Stk39: is active in, IBA | located in, IMP PMID:10980603; IDA (part of lens of camera-type eye; part of epithelium of lens; part of brain) PMID:25515571; IEA; ISO
- Cycs: located in, IDA PMID:17571083; ISO
- Rab3ip: is active in, IBA | located in, IDA PMID:7532276; IEA; ISO
- Tdo2: is active in, ISO | located in, IDA PMID:29959909; IEA; ISO
- Thy1: located in, IDA PMID:15547945
- Wnk1: is active in, IBA; ISO | located in, IDA (part of brain; part of lens fiber) PMID:25515571; ISO
- Gnmt: is active in, IBA | located in, IDA PMID:6587377; TAS; ISO
- Zfp36l1: is active in, IBA | located in, IDA PMID:10751406
- Cfap298: located in, IDA PMID:24094744; IEA; ISO
- Pde10a: located in, IDA PMID:10583409; IEA
- Dgka: located in, IDA PMID:22627129; IEA; ISO
- Pfkfb1: is active in, IBA | located in, IDA PMID:2856848; TAS
- Pdlim5: located in, IDA PMID:19900557; IDA PMID:8940095; TAS; IEA
- Ca3: is active in, IBA; IEA; ISO | located in, IDA PMID:23083309; IDA PMID:25684186; IEA; ISO
- Capn10: located in, IDA PMID:15471947; IDA PMID:17150188; ISO
- Adcy3: located in, IDA PMID:40492272
- Gphn: is active in, IBA; ISO | located in, IDA PMID:22270318; ISS; IEA; ISO
- Wnk4: located in, IDA (part of brain; part of lens fiber) PMID:25515571
- Cadps: located in, IDA PMID:9289490
- Gstm2: located in, IDA PMID:17112229; ISO
- Kcna1: located in, IDA PMID:8038169
- Ncdn: located in, IDA PMID:10521593; IEA; ISO
- Casp8 (caspase 8): located in, IDA PMID:15036620; IEA; ISO
- Mylk3: located in, IDA PMID:17885681
- Hk2 (hexokinase 2): is active in, IBA | located in, IDA PMID:7948023; IEA; ISO
- Hnmt: is active in, IEA; ISO | located in, TAS
- Gstz1: is active in, IDA PMID:20884751; ISO
- Mef2c (myocyte enhancer factor 2C): located in, IDA (part of CA1 field of hippocampus) PMID:19103177
- St13: located in, IDA PMID:7585962
- Mlxipl: located in, IDA PMID:20025850; TAS
- Stx17: located in, IDA PMID:10930465; IEA
- Gria1: located in, IDA PMID:34742997
- Gsta2: is active in, IBA | located in, IDA PMID:17112229; ISO
- Mapk3: located in, TAS PMID:19565474; TAS; ISO
- Siah1: located in, IDA PMID:15951807
- Gsta1: is active in, IBA | located in, IDA PMID:17112229; ISO
- Tph2: located in, IDA PMID:21052985
- Rassf9: is active in, IBA | located in, IDA PMID:9837933; IEA; ISO
- Bbox1: is active in, IDA PMID:9546596; IBA; IEA; ISO
- Ptgr1: located in, IDA PMID:9667737
- Gys2: is active in, ISO | located in, IDA PMID:11415431
- Nos1ap: located in, IDA (part of fetal cardiomyocyte) PMID:24665357
- Akr7a2: is active in, IBA | located in, IDA PMID:12071861; IEA; ISO
- Fosb: located in, IDA PMID:20438612
- Mos: located in, IDA PMID:8395677
- Alad: is active in, IBA; IEA; ISO | located in, IEA
- Prkaa1 (protein kinase AMP-activated catalytic subunit alpha 1): located in, IDA PMID:27090119; TAS; IEA; ISO
- Gapdh: is active in, IBA; ISO | located in, IDA PMID:15951807; IDA PMID:19607794; IEA; ISO
- Stk11: is active in, ISO | located in, ISS; ISO
- Ptpn11: is active in, ISO | located in, TAS; ISO
- Mtpn: located in, IDA PMID:18693253
- Mapk14: is active in, ISO | located in, TAS; ISO
- Acmsd: is active in, IBA | located in, TAS; ISS; IEA; ISO
- Rida: is active in, IBA | located in, IDA PMID:10089464
- Clu: located in, IDA PMID:16038898; ISS; IEA; ISO
- Pex3: located in, IDA PMID:19114594; TAS
- Pcmt1: located in, IDA PMID:8263531; IEA; ISO
- Gsta5: is active in, IBA | located in, IDA PMID:17112229; ISO
- Dpys: is active in, IDA PMID:8307005; IBA; ISO | located in, IDA PMID:8307005
- Nt5c1a (5'-nucleotidase, cytosolic IA): is active in, IBA; IEA; ISO | located in, ISO
- Unc13b: located in, IDA (part of cerebral cortex) PMID:9895278; ISO
- Secisbp2 (SECIS binding protein 2): is active in, ISO | located in, TAS
- Vcp: is active in, IBA; ISO | located in, IDA PMID:23444373; IDA PMID:9214505; IEA; ISO
- Rab14: located in, IDA PMID:15004230
- Adh1c: is active in, IBA; IEA; ISO | located in, ISO
- Acot12 (acyl-CoA thioesterase 12): is active in, IBA | located in, IDA PMID:11322891; IEA; ISO
- Plcb3 (phospholipase C beta 3): located in, IDA PMID:8454637; IEA
- Gucy1b2: located in, IDA PMID:11406623; TAS; IEA
- Pdxkl1: is active in, IBA; ISO | located in, IEA
- Spry1: is active in, IBA | located in, IDA (part of mesothelial cell; part of epicardium of ventricle) PMID:23441172
- Pdxk: is active in, IBA; ISO | located in, IEA
- Gatm: located in, IDA PMID:2257950
- Kcnip4: located in, IDA PMID:24811166; IEA
- Gstm1: located in, IDA PMID:17112229; ISO
- Mfn2: located in, IDA PMID:11950885
- Lep (leptin): located in, IDA (part of choroid plexus epithelial cell) PMID:17324488
- Cndp2: is active in, ISS; IBA; IEA; ISO | located in, IEA; ISO
- Ppm1f (protein phosphatase, Mg2+/Mn2+ dependent, 1F): is active in, IBA | located in, IDA PMID:10348902; TAS; IEA; ISO
- Rhoa: is active in, IBA | located in, IDA PMID:21440892; ISO
- Scnn1b (sodium channel epithelial 1 subunit beta): located in, IDA PMID:18024548
- Mocs2: is active in, IBA | located in, IEA; ISS; ISO
- Arpp19: located in, IDA PMID:2158525
- Mb: located in, IDA PMID:23195625
- Arf6: is active in, ISS; ISO | located in, IEA; ISO
- Akr1c3: is active in, IBA | located in, IDA PMID:8194472; ISO
- Blvra: is active in, ISS; ISO | located in, IEA; ISO
- Bid: is active in, IBA | located in, IDA PMID:15036620; IDA PMID:25623406; IEA; ISO
- Ago2: located in, IDA PMID:27029769; TAS; ISO
- Aldh3a1: is active in, ISO | located in, IDA PMID:11306046; ISO
- Chka: is active in, ISS; ISO | located in, IEA
- Ar: located in, IDA PMID:3678734; ISO
- Akr1a1: is active in, IBA; ISO | located in, IEA; ISO | part of, ISS
- Bcl2l1: located in, IDA PMID:16737462; IEA; ISO
- Sp6: part of, IDA PMID:22676574
- Akr7a3: is active in, IBA | located in, IDA PMID:12071861; IEA; ISO
- Nt5c2: is active in, IBA; ISO | located in, IEA; ISO | part of, ISS
- Adcy10: located in, IDA PMID:31754830
- Mrtfa: located in, IDA PMID:25962701
- Vps28: is active in, IBA | located in, IDA PMID:11134028; IEA; ISO
- Nfkbia (NFKB inhibitor alpha): is active in, IBA | located in, IDA PMID:19414010; IEA; ISO
- Rundc3a: located in, IDA PMID:11071862
- Pitpna: located in, IDA PMID:18636990; ISS; IEA; ISO
- Nos2: is active in, IBA | located in, IDA (part of hepatocyte) PMID:12085352; IEA; ISO
- Prkcb: located in, IDA PMID:11507002; IEA
- Dnm1l: located in, IDA (part of liver) PMID:9472031; ISS; IEA; ISO
- Src: located in, NAS PMID:16530387; TAS; ISO
- Jak2: is active in, IBA; IEA; ISO | located in, TAS
- Osr1: located in, IDA (part of lens of camera-type eye; part of lens cortex; part of brain) PMID:25515571
- Nutf2: located in, IDA PMID:9822603; IEA; ISO
- Xdh: is active in, IDA (part of liver) PMID:1619276; IDA PMID:1619276; IDA (part of endothelial cell of hepatic sinusoid; part of liver) PMID:3443108; ISO | located in, IDA PMID:1619276; IEA
- Tkfc (triokinase and FMN cyclase): is active in, IDA PMID:8166629; IBA | located in, IDA PMID:8166629
- Fam72a: is active in, IBA | located in, IDA PMID:19755123
- Aadat: is active in, IDA PMID:1111529
- Hmgb1 (high mobility group box 1): located in, IDA (part of hippocampal neuron) PMID:14499952
- Cryl1: is active in, ISO | located in, ISS
- Akr1c14: is active in, IBA | located in, IDA PMID:28552457
- Kcnab2 (potassium voltage-gated channel subfamily A regulatory beta subunit 2): located in, IDA PMID:21357749
- Tgm2: located in, IDA PMID:11073883; IEA; ISO
- Hpca: located in, IDA PMID:1543495; IEA
- Aox1 (aldehyde oxidase 1): is active in, ISO | located in, ISS; ISO
- Farp1: located in, IDA PMID:23209303; IEA
- Eno1: is active in, ISO | located in, IDA (part of hippocampal neuron) PMID:14499952; ISO
- Sh3bgrl3: is active in, IBA | located in, IDA PMID:11404387; IEA; ISO
- Ldhc: is active in, ISS; ISO | located in, ISO
- As3mt: is active in, IBA | located in, IDA PMID:11790780; IEA
- Cdk1: located in, IDA PMID:8395677; IEA; ISO
- Gart: is active in, IBA; IEA; ISO | located in, ISO
- Ncf1: located in, IDA PMID:24445059; IEA; ISO
- Fat1: located in, IDA PMID:24445059
- Cps1 (carbamoyl-phosphate synthase 1): located in, IDA PMID:25684186
- Pck1: is active in, IBA; ISO | located in, TAS; ISS; IEA; ISO
- Rasgrf1: located in, ISO; ISS PMID:17135267
- Snap91: located in, IDA PMID:11756460
- Mtmr2: located in, IDA PMID:20410104; IEA; ISO
- Flad1: is active in, IEA; ISO | located in, IDA PMID:23946482; IEA; ISO
- Dgki: located in, IDA PMID:21119615; IEA
- Tat: located in, IDA PMID:2563299
- Pter: is active in, ISS; ISO | located in, IEA
- Nanp (N-acetylneuraminic acid phosphatase): is active in, IDA PMID:6093772
- Rhob: located in, IDA PMID:21440892
- Ahcy: is active in, IBA; ISO | located in, TAS; ISO
- Tpk1: is active in, IBA; IEA; ISO | located in, IEA
- Mapk1: is active in, ISO | located in, TAS PMID:19565474; TAS; ISO
- Nr3c1: located in, IDA PMID:22971526; IEA; ISO
- Crk: is active in, IEA; ISO | located in, TAS
- Kpnb1: located in, IDA PMID:7878057; ISO
- Fkbp4: is active in, IBA | located in, IDA PMID:20133804; IEA; ISO
- Scnn1g: located in, IDA PMID:18024548
- Mkln1: located in, IDA PMID:25579817; ISS; ISO
- Pde1b (phosphodiesterase 1B): located in, IEA; ISO | part of, ISS; IEA
- Anxa2: located in, IDA (part of hippocampal neuron) PMID:14499952; ISO
- Oplah (5-oxoprolinase (ATP-hydrolysing)): is active in, IBA | located in, ISS; IEA
- Bhmt: is active in, IBA | located in, IDA PMID:25684186; IDA PMID:28288879; IEA
- Bcl2l2: located in, IDA PMID:15036620; ISO
- Epn1: located in, IDA PMID:11756460
- Hdc: located in, IDA PMID:9525922
- Glyctk: is active in, IDA PMID:6252205 | located in, IDA PMID:6252205; ISO
- Akt1: located in, IDA PMID:9112399; TAS; ISO
- Sharpin: located in, TAS; ISS; ISO
- Ehhadh: located in, IDA PMID:16781659
- Ccn1: located in, IDA PMID:15117851
- Rilpl1: located in, IDA PMID:19607794; IEA; ISO
- Cmtm3: located in, ISO | part of, IEA
- Alox15: is active in, IBA; ISO | located in, IDA PMID:15123652; IEA; ISO
- Nup153: located in, IDA PMID:7878057
- Lipe: is active in, IBA | located in, TAS; ISS; IEA; ISO
- Bax: located in, IDA PMID:15036620; IEA; ISO
- Olah: located in, IDA PMID:3105579; TAS; IEA
- Marcks: located in, IDA PMID:16341931

Genes annotated directly: located in, ISO (990):
Tln2, Ddx25, Rpl19, Recql5, Ahrr, Nudt1, Ak7, Ncs1, S100a9, Acoxl, Dok1, Ahcyl2, Calcoco1, Mpg, Zc3hav1, Vps25, Stau1, Lzts2, Cyb5a, Pfdn2, Spaca9, Tcf3, Lgals1, Keap1, Ctnnb1,
C2cd5, Tcl1a, Ybx1, Bcl2, Ttbk2, Ptpn2, Bfsp1, Mxd4, Bach2, Erbb2, Smad9, Rpsa, Mtmr7, Sugt1, Cidec, Rps12l12, Sra1, Hdac4, Dgkd, Ptrh2, Vps4a, Bspry, Vamp8, Pard6a, Hipk1,
Grk2, Myo9b, Senp2, Mir208b, Ube2d1, Ermap, LOC134484128, Mbnl3, Ppp1r13b, Calcoco2, Unc45a, Gnb5, Mmaa, Pdlim4, Ciao2a, Wdr45b, Dnajc9, Stx16, Xpo4, Spred1, Cacybp, Nme8, Rpl5, Tcf7l2, Rps14,
Mmp3, Blnk, Nxt2, Mt1a, Ubxn1, Psmg1, Sfi1, Fbxo32, Spsb1, Rpl17, Cdc37l1, Rpl3, Rps25, Ctnnd1, Cblb, Rccd1, Sgsm1, Clec16a, Rps6, Bcl2l10, Cdk16, Ikbkb, Stat6, Rplp1, Pogz,
Itfg2, Srsf1, Plpbp, Zfp691, Pxn, Mthfs, Cpeb1, Dpf2, Csnk1g2, Trio, Apob, Nabp1, Lamtor5, Prtn3, Cep290, Lif, Pcbp2, Hnf4g, Abi2, Pskh1, Kif11, Orai2, Dcps, Amph, Crlf3,
Clip1, Uba6, Pex39, Cnn3, Asap2, Krt20, Anp32b, Ntrk2, Sult2a1, Irf7, Ptpa, Ezhip, Rita1, Jade1, Baiap3, Rps12l1, Rplp0, Spag5, Spry2, Cuedc2, Hyls1, Usp18, Niban1, Rnf111, Akap10,
Hmbox1, Nmi, Zcchc7, Lurap1, Syde1, Rabep2, Psmc4, Edf1, Usp14, LOC108351703, Prmt2ip, Pdcl3, Ncoa3, Nap1l2, Psen2, Cabyr, Cand2, Rnf187, Gstm5l, Phf23, Serpinb8, Nme2, Apobec3, Wbp2, Snx3,
Ivl, Scel, Sap18, Grk4, Parp10, Nol3, Serpine2, Pign, Twf1, Srxn1, Kif5b, Hagh, Hpgds, Rpgrip1l, Ttf2, Apbb3, Jup, Btbd3, Defb47, Lars1, LOC100360522, Drg1, Gbp1, Parg, Stk38l,
Rchy1, Abr, Traf6, Eif3b, Ccdc88a, Iftap, Ostm1, Homer3, Sri, Aktip, Cdk2ap1, S100a11, Kpna2l1, Prm1, Nlrp10, Naf1, Mecp2, Rpl27a, Klhl20, Hnrnpu, Numa1, Eif4g1, Gsta4, Hras, Dus2,
Hebp1, Pip5kl1, Macir, Dlgap5, Il1rn, Nit2, Ncam1, Muc13, Csde1, Cys1, Dusp3, Serf1, Gars1, Tbata, Rpl28, Serpinb9, Neurod4, Nek2, Psmd10, Ubash3a, Kin, Cdk11bl1, Nfatc3, Kcns3, Pip4k2c,
C13h1orf116, Limk1, Samd4a, Pef1, Dock3, Palld, Plin1, Ecscr, Hap1, Ints11, Arb2a, Ppp2r3c, Tbc1d13, Xpo5, Aip, Cdk5rap3, Ruvbl1, Zfp185, Rpap3, Hint1, C2h4orf46, Rbx1, Pip5k1a, Pdzrn3, Nudt4,
Ptpn7, Abcf1, Cry2, Farsb, Jmjd6, Bbs9, Clic4, Rpn1, Pou5f1, Zbtb33, Eif2ak2, Arl6, Rps24, Nisch, Naa25, Park7, Tnip1, Spata13, Plcg1, Sox2, Ovca2, Rock2, Dntt, Appl1, Nf2,
Pikfyve, Tulp1, Ilk, Rest, Pik3c2a, Wwox, Dnaja4, Rps7, Slc44a1, Pisd, Harbi1, Snai2, Egln1, Mbnl1, Cpped1, Gps1, Mctp2, Mark2, Pou2af3, Mob1a, Cltc, Nme1, Agbl4, Tsg101, Stat2,
Rnf216, Abcb4, Eif3e, Prmt2, Traf7, Mad2l1, Pparg, Nlrp2, Ttc41, AABR07028902.1, Cdan1, Sh3glb2, Mif, Commd5, Dock10, Prkra, Gca, Mnda, Bex4, Nanos3, Ywhae, Cdc34, Pask, Vash2, Cbr1l2,
Tgs1, Kdr, Rangap1, Acot5, Trim52, Cst5, Vhl, Lrrk1, Fancc, Rps5, Rela, Tesc, Ahnak, Alox12b, Lrp1, Ube2v1l1, Zfp598, Dffa, Ttll5, Serpinb3a, Men1, Psmc1, Fam110a, Ksr1, Fam114a1,
Lmln, Rxrb, Dhx30, Blmh, Tank, Tln1, Diablol1, Nxt1, Kmt2c, Spast, Ro60, Myh10, Chp2, Upf3b, Spag9, LOC100364427, Tnfrsf10b, Hspa4l, Ca6, Blvrb, Wwc3, Bak1, Clic1, Arhgef1, Rps8,
Gnas, Slc9b1, Sncg, Fxr1, Sgsm3, Serinc5, Stk24, Apeh, Optn, Klc1, Tmcc1, Naa50, Stk40, Tchp, Nup85, Rapgef2, Ciapin1, Aftph, Rps19, Gper1, Eps8l2, Arl4c, Eif5a, Dcun1d3, Ankra2,
Zup1, Npm1, Mpp4, Padi3, Hook2, Upf2, Stab2, S100a1, Armcx6, Epb41, Commd1, Btbd1, Cog3, Smad1, Strada, Htatip2, Anp32a, Dlc1, Ripor1, Micall1, Evi5, Il22ra2, Cip2a, Hdac7, Ddx3y,
Cyfip2, Taok1, Fnbp1l, Skp2, Alkbh8, Xbp1, Tes, Pip5k1c, Bdh2, Ankrd33, Rps12l8, Hdac6, Syncrip, Babam2, Mob2, Sort1, Gpbp1, Gnai3, Ilf2, Nkiras1, Fto, Rps20, Fhit, Hscb, Mta1,
Alms1, Crym, Cdk4, Ddi2, Nr1i3, Rps16, Snupn, Irgm, Prx, Hcfc2, Dync2li1, Shmt1, Zfp322a, Hgs, Txndc17, Smad7, Slc34a2, Sgta, Pbxip1, Cyb5r3, Cdk11b, Myo5a, Limd2, Eif3c, Snx10,
Slfn4, Gmeb2, Dcx, Gnai1, Rnf169, Gja1, Rps27, Lsamp, Sh3glb1, Ogfod1, Prkce, Padi1, Nemf, Slain2, Thra, Peli2, Plscr3, Ptgs2os, Sec31b, Nckap1l, Ccnb2, Huwe1, Tnks, Rad51, Masp1,
Ubac1, Nufip2, Zbp1, Ephx2, Ube2g2, Dcp1b, Ralgapa2, Nek4, Ostf1, Arhgap32, Rps6ka3, Pdzd2, Dyrk2, Foxp4, Sorbs1, Rap2a, Pdss2, Capns1, Lancl2, Tnfaip8l3, Pls3, Eif3g, Fnip2, Xpnpep3, Lpin3,
Elp3, Tex264, Slc12a3, Tle1, Nudt11, Txndc9, Herc2, Skap2, Sphk2, Hnrnpc, Pdlim3, Trim41, Dnaaf4, Cyth2, Rdm1, Usp11, Ipo5, Apc2, Ankrd37, Jpt1, S100a3, Nme7, Pthlh, Efnb2, Dlec1,
Vps4b, Psmc2, Ttc1, Lyst, Herc6, Wt1, Wdr26, Azin2, Plcd4, Rnf25, Ccnd2, Pde4d, Plcg2, Dnaaf5, Anxa1, Neurl1b, Cpsf7, Gle1, Cast, Ccn3, Iqsec3, Rpl27al3, Ei24, Dnajb6, Mx1,
Pdzd11, Psma5, Plcd1, Dzip1, Exosc7, Iqsec1, Herc3, Samd4b, Gbp2, Hspd1, Mvb12b, Kif2a, Wdr73, Cse1l, Vim, Dennd2d, Flt4, Uba1, Llgl2, Ofcc1, Cbx7, Fbxl3, Cc2d1a, Shfl, Cdc37,
Diablo, Ppp6c, Urgcp, Mtfr1, Myo1f, Pacsin2, Homer2, Tom1, Rmnd5b, Sstr2, Braf, Exosc5, Adra1a, Siglecg, Akt1s1, Olfm4, Tp53, Lrrfip1, C7h12orf54, Rpl7, Rpl10, Rpl38, Nrp1, Dnmbp, Fau,
Tub, Arhgef5, Naxd, Usp15, Scyl1, Mapk7, Abtb1, Obscn, Bloc1s2, Pmaip1, Rmdn2, Sfrp1, Dicer1, Eral1, Ighmbp2, Ube2n, Mob1b, Cbr1, Stap1, Dgkb, Nedd4, Cryaa, S100a13, Impdh1, Trpc4ap,
Gfer, Samd9, G3bp2, Casp6, Mapkapk5, Nlrp5, Ranbp1, Rgs19, Zbed3, Dapk3, Myo19, Dynlt2, Mindy4, Rpl36a, Uchl5, Lgals3, Il36g, S100a16, Gli3, Atat1, Csnk1d, Trim26, Cd2bp2, Krt18, Pak5,
Id2, Usp21, Zfp385a, Meak7, Ptpn23, Tnpo1, Fam131b, Lax1, Pick1, Hspb1, Flnb, Spag6l, Cbr1l1, Nek6, Tle6, Smc1a, Rfwd3, Ca7, Cchcr1, Csrp3, Txndc11, Parp4, Rrm1, Pttg1, Kpna2,
Tom1l1, Ncbp2, Crtc1, Bnip2, Relt, Rnaseh2a, Meig1, Rrp8, Dffb, Ppp6r1, Stk26, Ncf2, Atg16l1, Msra, Ntmt1, Ccdc50, Mcc, Zfp106, Plch1, Map7, Elp6, Rps12l7, Bag3, Smad2, Tp53bp2,
Trim56, Otud4, Hecw1, Stat4, Bnipl, Rpl27al5, Ifit3, Csnk1g1, Isoc2a, Mvp, Aldh1a3, Rnf114, Rpl28l4, Zfp719, Rps3, Psapl1, Rabep1, Map3k5, Tox3, Lin28a, Anapc16, Gpsm2, Gipc1, Dock8, Nfatc4,
Pde4b, Prss55, Dcaf7, Clic2, Camkk2, Unc45b, Lima1, Pea15, Odam, Klhl41, Tjp3, Rnf14, Arrb2, Tbc1d15, Naa35, Hsf1, Rab40c, Znrd2, Tbcb, Arhgef18, Mtap, Ikbke, Pstpip2, Ahnak2, Nrbp1,
Ubr5, Itgb1bp1, Pitpnm1, Thsd1, Pdpk1, Psmd3, Wdr6, Cpne1, Rap1gap2, Trim5, Ttbk1, Rps27l, Bbs5, Ca13, Unc13d, Alpk1, Cdk7, Rpl9, Uchl3, Foxp3, Gemin7, Rbm14, Rab6a, Baalc, Anxa8,
Irf2, Arf1, Serbp1, Tent4b, Snap29, Efr3a, Gemin8, Rpl28l2, Skic8, Mcf2, Rpl36al1, Map4k5, Rpl29, Pex19, Rufy3, Foxo1, Jpt2, Anxa11, Zfp263, Lin28b, Stxbp5, Ahr, Smox, Ndrg2, Prdx5,
Tasor2, Lsmem1, Atp6v1a, Vamp3, Rpl4, Rps12, Tbc1d4, Hmmr, Nfkb1, Lyplal1, Trim16, Arid3a, Ildr1, Ptprh, Abhd10, Moap1, Serpinb10, Acp1, Ntn1, Atf5, Rpl14, Bpifb4, Hdac1, Nin, Uri1,
Grap2, Cnksr3, Fam110b, Rassf10, Nanos1, Rps27a, Ss18l1, Tut7, Rnh1, Matk, Asmtl, Cotl1, Ankrd34a, Pym1, Per3, Ppp6r3, Ncaph, Armc7, Aldh3b1, Chmp2b, Rp9, Stambp, Trim37, Ddx60, Fbxo2,
Gbp3, Hipk3, Glrx, Pmm1, Bcr, Bag4, LOC120100003, Rufy1, Rab13, Rps12l2, Ldlrap1, Vps36, Myh11, Ccnd3, Egln3, Htt, Eif4g2, Ccnf, Ackr2, Ranbp1l1, Vps35, Oga, Wbp11, Ptk2b, Morc2,
Sde2, Ybx3, Fgf14, Bloc1s3, Desi1, Arid4b, Rtcb, Drg2, Dctn3, Pawr, Cdkn2b, Parva, Caprin2, Trappc2l, Lrrc25, Ap5s1, Ptma, Stat1, Rpl8, Sprn, Rpl13, Mark4, Ube2v1, Naa11, Rab3gap2,
Pfkp, Xiap, Eif3k, Mettl4, Hspb9, Prdm11, Metap2, Rassf2, Pik3cg, Gid8, Atxn1, Klc2, Akap11, Per1, Dnajb8, Rangrf, Dock6, Plin2, Tial1, Cdca7, Ppp4c, Ogt, Tnk1, Rasa1, Arl4a,
Gna13, Necab1, Pstpip1, Nedd9, Magec2, Ppargc1a, Tbc1d17, Nsf, Cit, Mknk2, Krt7, Hif3a, Rplp1l1, Adrm1, Dpp3

Genes annotated directly: located in, IEA (353):
AABR07001519.1, AABR07033579.1, AABR07033579.3, AABR07064719.2, Aacs, Abca4, AC099183.3, Acat2, Acot13, Actr2, Agbl1, Agbl3, Ak8, Ambp, Ankfy1, Ap1ar, Ap1s1, Ap4m1, Arfip2, Arfrp1, Arhgap29, Arhgef26, Arl1, Arl8b, Asb10,
Asb16, Atg10, Atg4b, Bet1l, Blk, Bscl2, Camk2n2, Cavin1, Cavin3, Cavin4, Ccdc91, Cdca3, Ces1f, Chac2, Chmp3, Chmp4bl1, Chmp4c, Cidea, Cln3, Cln5, Cnot10, Cnot3, Cnot4, Cnot9, Cobl,
Copb2, Copg1, Copg2, Coq8b, Coro7, Cplx1, Cplx2, Ctps1, Ctps2, Cul1, Da2-19, Dbnl, Dctn1, Dennd2a, Dennd4a, Dennd4b, Dennd5a, Dop1a, Dop1b, Dusp12, Dusp23, Ehd3, Eif2b1, Eif2b2, Eif2b4,
Eif2s3, Engase, ENSRNOG00000063412, ENSRNOG00000064720, ENSRNOG00000066262, ENSRNOG00000068861, ENSRNOG00000070302, Exoc7, Farp2, Fes, Fgfr1, Fgr, Fn3krp, Fos, Frmpd1, Gad2, Gak, Gapdhl6, Gbf1, Gcc2, Gchfr, Gga1, Gga2, Gimap8, Gls,
Gosr1, Gpsm1, Gsdmc, Gsdmdl1, Gspt1, Gstm7, Gsto1, Haus8l2, Htra1, Hus1, Hycc2, Igf2r, Il18, Il1b, Il27, Itch, Itpkb, Jak1, Jmjd7, Josd2, Kat7, Kctd7, Kiaa1755, Kif15, Kif16b,
Kif3a, Kif4a, Klhl13, Klhl2, Klhl9, Kpna3, Kpna4, Krtap1-1, Krtap1-3, Krtap1-5, Krtap1-5l1, Krtap10-1, Krtap10-10, Krtap10-10l2, Krtap10-1l1, Krtap10-9, Krtap11-1, Krtap13, Krtap13-1, Krtap13-1l1, Krtap13-2, Krtap14, Krtap14l, Krtap16-1, Krtap16-5,
Krtap19-5, Krtap2-1, Krtap2-4, Krtap2-4l1, Krtap2-4l2, Krtap24-1, Krtap26-1, Krtap27-1, Krtap3-1, Krtap3-2, Krtap3-3, Krtap31-1, Krtap4-7l1, Krtap6-5, Krtap8-1, Krtap9-1-ps1, Lamp1, Laptm5, Lck, Leprot, Leprotl1, LOC100359505, LOC100363236, LOC100909494, LOC100912272,
LOC102551497, LOC102551771, LOC102551813, LOC103693537, LOC120095334, LOC120098617, LOC120098854, LOC120098855, LOC120099767, LOC120100604, LOC134478810, LOC134481131, M6pr, Magel2, Map2k4, Mblac1, Mir100hgl, Mkks, Mlip, Mtmr4, Mtmr9, Myo6, Nck2, Notch4, Nploc4,
Nt5dc3, Nxn, Pacsin1, Pcyt1a, Pdc, Pdcd2l, Pdcd5l1, Pde7a, Pdx1, Pgk1l1, Pgm2l1, Pgpep1, Pgpep1l, Pheta1, Pheta2, Pla2g4e, Plaat5, Plekha3, Plekhg1, Plekhg2, Plekhg3, Plekhj1, Polr1c, Polr3b, Ppfibp1,
Ppfibp2, Prepl, Prkag2, Prkag3, Prmt1l1, Psma1, Psma3, Psma7, Psma8, Psmd11, Pyroxd1, Rab3a, Rab4b, Rab6b, Rab9a, Rab9b, Rad51d, Ralbp1, Ralbp1l1, Ralbp1l3, Ran, Rasa4, Rasgrp3, Rbsn, Rcsd1,
Reps1, Rffl, Rheb, Rhobtb3, Rimklbl1, Riok3, Rnf126, Rnf34, Rpl27, Rpl36l2, Rpl6, Rps21, Rps28, Rps29-ps19, Rps3l1, Rragc, Rragd, Rusc2, Rwdd1, Saa4, Sar1a, Scoc, Sec23b, Sec24a, Sec24d,
Selenbp1, Set, Setsip, Sh2b1, Shq1, Slc25a54, Slc30a6, Slc66a2, Smurf2, Snrpd3l1, Snx1, Snx2, Snx27, Snx32, Snx6, Snx8, Socs6, Sorl1, Srp14l1, Srp72, Srp9, Srsf10, Stac, Stac2, Stx5,
Stx6, Sufu, Sult2a6, Sult6b1, Sys1, Syt7, Tab1, Tab2, Tab3, Tasp1, Tbc1d10a, Tbc1d10b, Tbc1d10c, Tbc1d14, Tbc1d23, Tbc1d5, Tcf25, Tcp1, Tec, Tepsin, Tgoln2, Tmem87a, Tmem87b, Tmf1, Tmt1b,
Tnk2, Tnrc6b, Topaz1, Tpcn2, Trappc10, Trappc2b, Trappc9, Trim27, Trip4, Trmt2a, Tyk2, Ube2o, Ufd1, Ufl1, Vps26b, Vps51, Vps52, Vps53, Vps54, Vti1a, Vti1b, Washc1, Washc2c, Wdr44, Wipf3,
Wwp1, Ykt6, Zfat

Genes annotated directly: located in, IEA; ISO (835):
Erg, Setd4, Mettl3, LOC120099964, Ankrd9, Sox30, Acbd6, Cpne3, Tm7sf3, Hps6, Becn1, Spmip6, Dtx3l, Naa30, Ywhag, Gemin4, Naxe, Cops8, Osbpl6, Snf8, Dnd1, Arhgap45, LOC134485599, Rgs7, Ythdf2,
Arl14ep, Wdfy1, Exoc1, Ncapd2, Ambra1, Cdkn2d, Arhgdib, Ppip5k2, Dpp8, Card14, LOC134480302, Serpinb13, Rgs22, Pdcd11, Dcaf8, Mlkl, Birc3, Nfat5, Thumpd3, Dis3, Eef1e1, Glt1d1, Phkg2, Vps13c, Herc4,
Nek1, Pak1, Malt1, Anxa7, Chmp4b, Ccdc134, Abraxas2, Tert, Usp45, Eno2, Pdgfc, Abcf2, Cops3, Prune1, Sh2d3c, Fnip1, Zbtb8b, Tbc1d2, Cdo1, Eif2b5, Bbip1, Cryab, Zfp395, Irak1, N4bp1,
Klhdc8b, Lsm14a, Pim1, Thap4, Unk, Pink1, Cox19, Fmn1, Apaf1, Cct2, Aamp, Fgd1, Cdkn3, Aifm2, Ints5, Gmip, Pak2, Pkhd1, Gsdme, Stk4, Slbp, Wdr11, Rab23, Prickle1, Wars1,
Exosc4, Nccrp1, Rcor3, Abhd14b, Exo5, Stradb, Ddx55, P4hb, Shb, Phldb2, Ip6k1, Slc7a5, Otog, Vps41, Atp23, Dao, Snrpf, Hspb6, Gstt1, Unc5cl, Rpl10a, Zfyve16, LOC134485591, Stk16, Ankrd28,
Arhgap4, Snrpg, Kat2b, Rap1b, Ankrd1, Chmp7, Rgs13, Phlpp2, Ndrg4, Rpl36, Rig1, Spata24, Atxn2l, Pml, Depdc5, Nars1, Ect2, Hif1an, Agbl2, Zfyve9, Dnaaf2, Rabgap1, Ehbp1, Smad4, Lztfl1,
Ncbp1, Eif2b3, G2e3, Hck, Rnf32, LOC134484045, Fsd1, Sec24b, Itk, Armcx3, Tut4, Acot3, Rlbp1, Gps2, Armh1, Nmbr, Fcrlb, Znrf1, Abce1, Cep85, Prex1, Myo5c, S100a14, Sdcbp2, Kcmf1,
Pik3cd, Chmp1a, Prkch, Il10ra, Fadd, Cmip, LOC134480843, Rab29, Armc8, Hdac5, Arfip1, Dtx1, Ddx6, Snrpgl1, Kank2, Ndrg1, Sar1b, Whamm, Stk36, Syap1, LOC134485939, Midn, Caprin1, Btk, Vcpkmt,
Rb1cc1, Rpl21, Dct, Sash1, Zswim8, Vps29, Pip4k2a, Mlx, Noct, Cygb, Shoc2, Efr3b, Uchl1, Prr7, Nfatc2, Rab5a, Rapgef6, Birc2, Acsbg2, Airim, Agtpbp1, Dhx9, Disc1, Mtmr3, LOC108350082,
Ifi35, Gapvd1, Axin2, Ccdc124, Creb3, Fgf13, Mocs1, Iars1, Srpk1, Ddx56, Pde9a, Cfap410, Ankrd2, Map1lc3a, Eya2, Lats2, Spire1, Rpl36l5, Nfu1, LOC120103572, Golga3, Cdkn1a, Atp6v1h, Nfkbie, Naa16,
Dmtn, Pidd1, Lrrc1, LOC102550668, Ankrd45, Gspt2, Tdrd3, Prdm16, Rasgrp1, Gli1, Eif4enif1, Aanat, Ncf4, Vwce, Ddn, Eps8l1, Tbc1d7, Rilpl2, Mapk8ip1, Txk, Rpl21l2, Snrpe, Akap12, Mical3, Syngr1,
Ttll12, Tfe3, Axdnd1, Trim8, Fmn2, Siah2, Vta1, Tfeb, Was, Pxk, Klhl7, Tns4, Kras, Mcm3ap, Rab1a, Dmap1, LOC134486414, Sptbn1, Treml1, Plaa, Rdh14, Samsn1, Rc3h1, Idh2, Duoxa2,
Kansl2, Parp9, Ca2, Myo10, Pik3r5, Habp4, Cdk5rap2, Osbpl7, Commd8, Ccnb1, Arpc1b, Sec16a, Smap2, Ajuba, Pmvk, Trmt10b, Schip1, Bin1, C1h10orf90, Ric1, Ckb, Pin1, Cdc45, Rpl36l6, Ppp1r13l,
Gtf2e2, Rasgrp2, Nop53, Nacc1, Ddx20, Xpo6, Csk, Eif2s1, Steap2, Arhgap22, Zranb1, Cipc, Ap4b1, Zmiz1, Rps29, Bub1b, Irf6, Gclc, Map3k11, Pde11a, Arhgap1, Nlrc5, Gcc1, Stau2, Bcl2l14,
Kntc1, Sdcbp, Rad51c, Pafah1b2, Neu2, Hsfy2, Snrpepl2, Helb, Ftcd, Dmpk, Ddhd2, Rab24, Srp19, Ints9, Tia1, Prmt3, Nktr, Spry4, Ptgir, Carmil1, Sh3d19, Nln, Atg16l2, N4bp2, Cand1,
Sec24c, Fxn, Lpxn, Msi2, Ptpn12, Snrpd2, Rnf31, Tbl2, Stk38, Acot1, Ist1, Pde6d, Kpna5, Tmem134, Mid1, Snrpd1, Zfp746, Ruvbl2, Rbpms2, Wdfy3, Osbpl3, Rpl24, Dynll1, Osbpl2, Inpp5k,
Sertad2, Srpk2, Naa15, Focad, Ttc7b, Mocs3, Prkrip1, Smad5, Tnrc18, Afap1l2, Pip5k1b, Ado, Tppp, Eml4, Enah, Fcho1, Armh3, C1h19orf12, Irf9, Uso1, Elp2, Cct4, Pfdn5, Ankle1, Ripk2,
Urm1, Bltp3b, Zc3h7a, Rasal1, Banf1, Eps15, Rgs5, Upf1, Rab40b, Dennd1b, Chac1, Dazap1, Wrap53, Gnai2, Cops5, Ppm1d, Sae1, Tmem266, Traf2, Pim3, Dync2i2, Smad3, Cdk6, Traf5, Brap,
Nmt2, Dnajb2, Ago1, Fkbp1a, Ins2, Ccdc39, Ninl, Guk1, Rab5al1, Mios, Snapin, Trim36, Gigyf2, Chmp5, Opn3, Tbcc, Mlc1, Dnajc7, Ak9, Trip6, Tollip, S100a8, Ap1g1, Fh, Trex1,
Rpl23, Rpl36l3, Rgp1, Wdtc1, Akain1, Cep89, Atp6v1g1, Stoml2, Sbds, Ecsit, Arhgap26, Sec23a, Pgm2, Crtc3, Slc8a3, Plekha1, Flna, Ddo, Spc25, Usp2, Cnot6l, Top2b, Iscu, Arf4, Pde4a,
Cabp5, Rps26, Spred2, Zw10, Dock5, Spg11, Ngb, Ywhaq, Trim29, Lactb2, Txlng, Casp3, Ksr2, Prox1, Ube2c, Flnc, Rgs2, Nwd1, Stac3, Xrcc4, Trim25, Zap70, Gpatch3, Six5, Evpl
